Aurora kinase A (AURKA)
Therapeutic Target Database, clinical trial target

Gene: AURKA
Synonyms: hARK1; Serine/threonine-protein kinase aurora-A; Serine/threonine-protein kinase 6; Serine/threonine-protein kinase 15; Serine/threonine kinase 15; STK6; STK15; IAK1; Breast tumor-amplified kinase; BTAK; Aurora/IPL1-related kinase 1; Aurora-related kinase 1; Aurora-A; Aurora 2; AYK1; AURA; ARK1; ARK-1; AIRK1; AIK
Class: Kinase
EC number: EC 2.7.11.1
Function: Associates with the centrosome and the spindle microtubules during mitosis and plays a critical role in various mitotic events including the establishment of mitotic spindle, centrosome duplication, centrosome separation as well as maturation, chromosomal alignment, spindle assembly checkpoint, and cytokinesis. Required for normal spindle positioning during mitosis and for the localization of NUMA1 and DCTN1 to the cell cortex during metaphase. Required for initial activation of CDK1 at centrosomes. Phosphorylates numerous target proteins, including ARHGEF2, BORA, BRCA1, CDC25B, DLGP5, HDAC6, KIF2A, LATS2, NDEL1, PARD3, PPP1R2, PLK1, RASSF1, TACC3, p53/TP53 and TPX2. Regulates KIF2A tubulin depolymerase activity. Required for normal axon formation. Plays a role in microtubule remodeling during neurite extension. Important for microtubule formation and/or stabilization. Also acts as a key regulatory component of the p53/TP53 pathway, and particularly the checkpoint-response pathways critical for oncogenic transformation of cells, by phosphorylating and stabilizing p53/TP53. Phosphorylates its own inhibitors, the protein phosphatase type 1 (PP1) isoforms, to inhibit their activity. Necessary for proper cilia disassembly prior to mitosis. Mitotic serine/threonine kinase that contributes to the regulation of cell cycle progression.

Drugs by highest clinical status
Phase 3: MLN8237 (inhibitor); AT9283 (modulator); Rosiglitazone + metformin (inhibitor)
Phase 2: ENMD-2076 (inhibitor); VX-680 (inhibitor); ABT-348 (modulator); PHA-739358 (inhibitor)
Phase 1/2: LY3295668
Phase 1: MLN8054 (inhibitor); TAS-119 (inhibitor); VIC-1911; R763 (inhibitor); MK-5108 (inhibitor); HPP-607 (inhibitor); CYC116 (inhibitor); AMG 900 (modulator); SNS-314 (inhibitor)
Discontinued in Phase 1: PF-03814735 (inhibitor)
Investigative: 2-(1H-pyrazol-3-yl)-1H-benzimidazole (inhibitor); ZM-447439 (inhibitor); 4-(1H-pyrazol-4-yl)-1H-pyrrolo[2,3-b]pyridine (inhibitor); 7-fluoroindirubin-3-oxime (inhibitor); Indirubin-3-acetoxime (inhibitor); Indirubin-3-methoxime (inhibitor); 6-bromoindirubin-3-oxime (inhibitor); Phosphonothreonine (inhibitor); Indirubin-3'-monoxime (inhibitor)
